Transcription factor: FOS (Fos proto-oncogene, AP-1 transcription factor subunit)
Species: Homo sapiens
Database: ChEA3 tissue library, muscle
Content: genes co-expressed with the factor in samples of this tissue

Co-expressed genes (300):
EGR1, FOSB, JUNB, JUN, DUSP1, IER2, ZFP36, SOCS3, NR4A1, RGS1, CSRNP1, KLF6, GAS7, JUND, RHOB, BTG2, NR4A2, MIDEAS, VWA1, PRKCB, GRIK3, KLF2, CACNA1H, PI15, PLP1,
KLF4, PDZRN4, DCHS2, DUSP2, SEMA6A, PLA2G2F, PRLR, PPP1R15B, PLAGL1, UBXN10, MCL1, KIT, GLP2R, PAX7, GADD45B, PROM1, MYH11, LHCGR, SOX10, C11orf96, NFKBIZ, ZNF536, C3orf70, IRF1, LPP,
C1QTNF3, CTB-133G6.1, STARD9, PRIMA1, TACR3, BMP3, TPSG1, RP11-631M6.3, GTF2A1L, EPHA6, ACTG2, NT5DC3, INS-IGF2, TNS1, RGS2, MT1JP, TYMP, MTCYBP21, ITPKB, PSD, NHSL2, TACR2, SELE, RP11-598O12.1, NOTCH1,
CHRM3, EFS, CHL1, MAGEL2, COL6A6, EGR2, SHANK2, TACC1, NKX2-3, NET1, RFX2, STON1-GTF2A1L, MAB21L2, GPRASP1, ADCYAP1R1, TMEM215, APLNR, LIPI, BTC, SCN7A, KRT6C, AK3P5, PEG10, ETV6, CAPN6,
PCP4L1, TMTC2, CREB5, DENND3, SMTN, TCF4, RP11-462D18.2, HSD11B2, KRT6B, KLF3, KRT16, CLDN4, OTOF, GABRQ, EGR3, NKD1, CEBPD, KRT39, DIP2C-AS1, DLK1, EGFL6, ZNF354B, NRK, IQCN, CDKN1C,
ATF3, HPGD, RBFOX3, HEPACAM2, FOXP2, RASSF3, SLFNL1, PROK1, SFN, KRT6A, MBNL3, LRATD1, PDE9A, KANK4, APOBR, DKK2, MYLK, GPR183, RP11-346E8.1, FNDC1, GLI3, MAGI3, MYO15B, ARMCX4, ENPP6,
FHDC1, STON1, KRT17, ITM2A, SERPINB5, RPL7L1P9, CHODL, PAN3, LRCH1, SREK1, PUM2, GPR17, IGFL2, PCSK7, AVPR1A, SPINK6, OGN, ST14, C1QTNF7, KMT2A, PDPN, RNF217, NRXN1, PRICKLE2, SORL1,
WFDC1, KCTD12, TSHZ2, CXCR4, RNF152, KRT14, LAPTM5, WFDC2, SBF1P1, MPZL2, LINGO2, ERBB3, PDE3B, TLE3, SH2D2A, PEG3, GJB6, SKOR2, SON, DCAF12L1, PTPRE, CNTNAP4, DRD5P1, C1QTNF2, AC010886.2,
FNBP1, TNFRSF18, HBG1, IRF8, TSHZ1, FOSL2, NECAB1, FAT4, NDE1, WIPF1, HIF3A, DCAF12L2, CLDN7, NKTR, JAML, NFATC2, CSRP1, CCN3, AOC4P, CBLC, PRND, SLITRK6, LRRTM2, HBA2, BEGAIN,
CILP2, ZFP36L1, AFAP1L2, NPIPB5, IGSF1, NBEAL2, TPPP3, EMILIN3, COL20A1, NBEA, STAB2, TRA2B, GFRA1, MTND5P1, HBG2, PIRT, SLC7A10, ODAPH, CD69, FGD3, GJB2, GNA15, DENND2B, PDS5B, REPS2,
DBX1, BLZF2P, KLK1, COL27A1, ARID5A, ESYT3, AC240274.1, CDHR3, NNAT, TSC22D2, ELOBP3, KCNMA1, RHCG, NTSR1, MTCYBP16, S100A14, ANO1, BOC, KMT2E, GPM6B, SLCO2A1, FXYD2, OSM, MATN2, ARHGAP36,
RP11-379I19.2, FCGR3B, NID1, RP11-117N2.2, TSPAN12, PLEKHG1, SOCS2, PIK3CG, LRRC37A4P, POGZ, GNG2, GCG, USP12, CNOT6L, RP11-231N9.1, SPRY1, RP11-114M1.3, SHISA6, AQP1, MTCL2, LCP1, PKP3, CRISPLD2, FAXC, MYL5
